phosphoribosyl-AMP cyclohydrolase activity
Arabidopsis thaliana, Gene Ontology annotations

Catalysis of the reaction: 1-(5-phosphonatoribosyl)-5'-AMP + H2O = 1-(5-phosphoribosyl)-5-[(5-phosphoribosylamino)methylideneamino]imidazole-4-carboxamide.

Identifier: GO:0004635
Parent terms: is a cyclohydrolase activity
Aspect: molecular function
Evidence codes: IBA biological aspect of ancestor; IDA direct assay; IEA electronic annotation

Genes annotated directly (1):
- AT-IE (histidine biosynthesis bifunctional protein (HISIE)): enables, IDA PMID:9733547; IEA; IBA
